microRNA set: GO0010165 response to x ray
Species: Rattus norvegicus
Database: miEAA, miRWalk GO mature

microRNAs (8):
- rno-miR-322-5p
- rno-miR-15a-5p
- rno-miR-16-5p
- rno-miR-30c-5p
- rno-miR-30a-5p
- rno-miR-30b-5p
- rno-miR-30d-5p
- rno-miR-30e-5p
